# monocyte homeostasis

Organism: Canis lupus familiaris
Source: Gene Ontology annotations
Aspect: biological process
Evidence codes: IEA electronic annotation

The process of regulating the proliferation and elimination of monocytes such that the total number of monocytes within a whole or part of an organism is stable over time in the absence of an outside stimulus.

Genes annotated directly (1):
- SH2B3 (SH2B adaptor protein 3): involved in, IEA

Identifier: GO:0035702
Parent terms: is a leukocyte homeostasis; is a myeloid cell homeostasis
